GO term: fumarylacetoacetase activity
Species: Dictyostelium discoideum
Database: Gene Ontology annotations
Description: Catalysis of the reaction: 4-fumarylacetoacetate + H2O = acetoacetate + fumarate + H+.
Identifier: GO:0004334
Parent terms: is a hydrolase activity, acting on carbon-carbon bonds, in ketonic substances
Aspect: molecular function
Evidence codes: IBA biological aspect of ancestor; IEA electronic annotation; ISS sequence or structural similarity

Genes annotated directly (1):
- fah (fumarylacetoacetate hydrolase): enables, IEA; ISS; IBA
